# glycine-gated chloride channel complex (GO:0016935)

Organism: Mus musculus
Source: miEAA, GO Annotations indirect mature

microRNAs (2):
- mmu-miR-203-5p
- mmu-miR-26a-5p
